regulation of defense response to virus by host
Macaca mulatta, Gene Ontology annotations

Any host process that modulates the frequency, rate, or extent of the antiviral response of a host cell or organism.

Identifier: GO:0050691
Synonyms: host regulation of antiviral response; regulation by host of antiviral response
Parent terms: is a regulation of defense response to virus
Child terms with annotated genes: positive regulation of defense response to virus by host (27); negative regulation of defense response to virus by host (3)
Aspect: biological process
Evidence codes: IEA electronic annotation

Genes annotated directly (3):
- MMP12 (matrix metallopeptidase 12): involved in, IEA
- IFNLR1 (interferon lambda receptor 1): involved in, IEA
- RNF216 (ring finger protein 216): involved in, IEA

Further genes annotated to more specific terms (30):
- MAVS (mitochondrial antiviral signaling protein)
- ZC3H12A (zinc finger CCCH-type containing 12A)
- STAT1 (signal transducer and activator of transcription 1)
- LILRB1 (leukocyte immunoglobulin like receptor B1)
- TARBP2 (TARBP2 subunit of RISC loading complex)
- DTX3L (deltex E3 ubiquitin ligase 3L)
- SELENOK (selenoprotein K)
- IL23R (interleukin 23 receptor)
- APOBEC3G (apolipoprotein B mRNA editing enzyme catalytic subunit 3G)
- TRAF3IP2 (TRAF3 interacting protein 2)
- ZDHHC1 (zinc finger DHHC-type containing 1)
- NT5C2 (5'-nucleotidase, cytosolic II)
- IL12RB1 (interleukin 12 receptor subunit beta 1)
- STING1 (stimulator of interferon response cGAMP interactor 1)
- IL12B (interleukin 12B)
- MUL1 (mitochondrial E3 ubiquitin protein ligase 1)
- PYCARD (PYD and CARD domain containing)
- IL23A (interleukin 23 subunit alpha)
- SIN3A (SIN3 transcription regulator family member A)
- TOMM70 (translocase of outer mitochondrial membrane 70)
- TRIM22 (tripartite motif containing 22)
- HSP90AA1 (heat shock protein 90 alpha family class A member 1)
- CGAS (cyclic GMP-AMP synthase)
- PQBP1 (polyglutamine binding protein 1)
- TRIM6 (tripartite motif containing 6)
- PARP9 (poly(ADP-ribose) polymerase family member 9)
- TRIM44 (tripartite motif containing 44)
- PTPN22 (protein tyrosine phosphatase non-receptor type 22)
- AIM2 (absent in melanoma 2)
- RIGI (RNA sensor RIG-I)
